cd123
Homo sapiens, Harmonizome dataset GeneRIF Biological Term Annotations

Set type: biological term
Association: gene-biological term associations from literature-supported statements describing functions of genes
Measurement: association by literature curation

Genes (15):
ITGAX NPM1 CD33 FOXP3 FLT3 CD83 IL3RA FLT3LG CD80 ITGAE CD4 CD86 CD1A CD34 NCAM1
